IST-SL1
Homo sapiens, Harmonizome dataset GDSC Cell Line Gene Expression Profiles

disease: carcinoma, small cell (Cell Line Ontology, CLO_0006974)

Set type: cell line
Association: gene-cell line associations by differential expression of gene across cell lines
Measurement: gene expression by microarray

High expression (314):
RRM2, KCNA1, ODC1, TOPBP1, OIP5, COX6A1, RNF144A, IFT57, CTNNA3, TAGLN3, ACP1, SNRPG, PCNP, ADCY8, QTRT2, TRIP13, SNRPD2, SUB1, MRPL3, ANKH, PTGES3, GRM3, LSM7, RPL35A, SRP9,
DLX2, TUBA1B, FGF12, HMGN2, PIAS2, RBFOX1, EIF4G2, POLR3K, CRYBB2, NXPE4, TAF1A, PBOV1, BPNT1, UBE2NL, RPL24, EXTL3, AMBN, ACR, COX17, CALM2, IFNA10, MARCHF6, MRTFB, H2AZ1, FGF5,
FANCL, KIF1A, HNRNPA2B1, MAD2L1, TXNL4B, UMPS, OR2H2, SEZ6L, DCTN5, ZNF407, ST8SIA5, CCT5, HNRNPD, ARHGEF26, ZNF271P, CD47, NETO2, SCN2A, CENPF, ZWILCH, SPAM1, FBP2, NDUFAB1, KCNMB2, CTRC,
ADD2, ARPP19, OTULINL, DNAH3, ELAPOR1, DGUOK, CCP110, ARHGAP11A, CMTM8, ABHD10, SP4, LRRC8B, ERI3, HOXA3, GNG4, TEX15, H3-3A, BAZ2B, FSHB, RAD23B, HNRNPR, ACTG1, GSK3A, ZNF124, INSR,
SDK2, ACTL6A, GTF2A2, H3-3B, BUB1B, ERC1, CHN2, SNX4, U2SURP, PLSCR2, TENT4A, HNRNPM, GRIA1, SEM1, ERO1B, PAK5, RNF138, RPF1, DLX5, OR12D3, PCNA, HSPBAP1, GRID2, TUBA1C, SCN2B,
MAF, ZNF682, SV2B, XPO1, TIPIN, WRAP73, TNNI3K, USP1, PAIP1, HTR7, ITGB3BP, IL23A, NMUR1, DBR1, STXBP5L, CRABP1, FLJ11292, CEP85, EIF4G1, ALDOB, RNPS1, DLX6, RFC4, SMC4, CRYGA,
CRHBP, PAQR3, ICA1, RPL6, RIF1, ELP4, SIGLEC9, PTPRT, CDKAL1, PTGIR, NCBP2, ASCL1, SNRPF, DUX1, TLE5, HOXD1, ERI2, RPL37, GYS2, ZBTB11, SNRNP27, CNTN5, OPHN1, COPS3, UCP1,
SINHCAF, ECT2, TRIM36, HAT1, PDCD5, CXXC4, SIX2, LCMT1, COQ7, IGFALS, COIL, FOXA2, HMGB3P1, ROBO1, INPPL1, TOMM70, TUBA1A, SMC2, HTATSF1, PSMA4, SCN1A, CHAF1A, OPA1, MTHFR, TRNAU1AP,
IFNA17, FKBP1B, SYT1, TDG, CDK4, SMR3A, NTS, NAV1, ELAVL3, ANAPC13, SPACA1, RPS2, HNRNPDL, GSE1, UBE2I, DGKB, PEX5L, PTPRS, ZNF155, PTCH2, MS4A12, TUBB3, EDC3, ALCAM, STRAP,
UBC, INSM1, PPIA, PDGFD, DCTPP1, CHRNB3, CBFA2T2, CPNE6, ALX4, KIDINS220, GP2, SCG3, ART1, SET, ARHGEF15, BRIX1, MYCNOS, CACNA1B, MARCKSL1, CDK5R1, MARCO, PROX1, HRH2, CYSLTR1, NAG18,
SNRPD1, CHIC2, GRPR, C1QB, PIK3R4, NOL4, TUT4, ZNF197, TMEM123, ALDOAP2, C8A, YBX1, FASTKD3, GAD2, RBBP8, NPPA, ZNF609, GH2, TTC9, CYB5A, SNRNP40, DHPS, SPAST, RECK, HNRNPH1,
RASSF9, RC3H2, ZNHIT3, DLG3, BLMH, CLEC4E, CTNNA2, OVOL2, CKS2, CRISP2, NSUN3, IQCB1, RPS11, TCF12, SCGN, LSM4, HTN1, SLC35A5, MBL1P, ZFP30, ADNP2, CFHR4, KCND3, DCX, MED9,
DTNA, XPO7, PSMC3IP, BMP8A, IFT70A, HDGFL3, DHX8, GJB1, MTERF4, MGAT4C, RANBP1, DHX9, GHSR, FAN1

Low expression (222):
PPP2R5A, NBN, PHF20L1, MAPKAPK3, ACADVL, CLTB, NINJ1, ZNF217, MLYCD, GM2A, PSME1, TBC1D9B, ZNF16, SLC67A1, CLK4, PPARD, FKBPL, PSME2, SNAPC1, STK24, PFKFB3, DNPEP, PIEZO1, OXSM, ABCC10,
ZSWIM8, SIDT2, DHRS4, SCO2, GAA, TNS1, PFKL, NADSYN1, FBXO7, CALCOCO2, OXA1L, MICALL1, MICA, TCF7L2, CASP7, MYO1C, GYS1, ACSL3, H6PD, TRAF3, CPT1A, BCL3, DECR1, TEX2, FBXL8,
GRHPR, NAB2, FHOD1, FADS3, TIAL1, ETFB, LRRFIP2, LMAN2, ARHGEF3, SLC36A1, CDRT4, NDEL1, IL17RA, XPNPEP1, REST, TNIP2, PSMB9, NHERF1, DIP, CCS, CDK6, CD9, IL6ST, ARSJ, PSD3,
UNC119, FOLR1, OTUD4, ACP6, STK17B, ERLIN1, HARS1, GRINA, SLC2A4RG, LTBP3, ACTR1B, THBS3, COQ6, TNFRSF1A, ADAM15, EEF1D, SAR1B, DENND2B, QSOX1, NOD1, POLDIP3, DHRS1, NDUFV1, SPATA20, IER5,
LMNA, PIP5K1C, WDR4, UBE2Z, ST3GAL5, HADHB, BLVRA, STK17A, SLC30A1, VDR, PPFIA3, PLXNB2, MAN2A2, HARS2, HIGD2A, NPC2, MED18, TRIOBP, CREG1, APOBEC3C, TRIP6, INPP5A, MSC, KIFC3, PCYT2,
BCAS4, USP4, CPA4, HDAC7, CCDC6, MGAT1, IL11RA, HLA-E, DALRD3, CDKN1A, EGR1, NFKBIA, TRAPPC12, NR1H3, MAN2B1, PCSK6, PLEC, NFKBIE, ZNF276, ADD3, TMEM134, WHRN, CD99, OPTN, MVP,
MRPS6, AHNAK, IDS, TMBIM4, CAT, CANX, ADCY7, EDEM2, RNF19B, PBLD, USP25, NOTCH2NLA, TNIP1, JADE2, P4HA1, TMEM127, NPC1, TRAM2, IQSEC2, ZNF365, PSAP, VTI1B, POLD4, PCDHGA10, EHBP1L1,
TECPR2, PIK3CD, PURA, SAMM50, TST, LTBP4, SLC5A3, STAT6, TAP1, ALDH6A1, HIF1AN, STX16, GORASP1, ADARB1, RBM5, UPP1, DNAJB5, MXI1, CUL7, ILK, VAMP1, WNT3, SEC24A, PGLS, PTGS1,
GLRX, NCOA3, CHMP7, USP19, FADD, RAD51B, VEGFA, NBPF10, PRKCH, ZFP36L1, EFNA4, SIPA1, MCCC2, RGS10, TRIP11, NFIL3, IL17RC, MAT2B, DHX16, RNH1, SEC23A, UROS
